NONHSAG015241
Homo sapiens, miEAA, NPInter mature

microRNAs (5):
hsa-miR-146a-3p, hsa-miR-146b-5p, hsa-miR-326, hsa-miR-330-3p, hsa-miR-7153-5p
